Organism: Homo sapiens
Source: ChEA3 tissue library, endocrine glands
Content: genes co-expressed with the factor in samples of this tissue

Co-expressed genes (300):
RP11-329J18.4, RP4-728D4.3, OFD1P17, RUFY3, RBM17P4, RGSL1, RP11-147I3.1, NSD1, RP11-539G18.1, AFG1L, ZNF781, OR7A5, RP3-425P12.4, AC002543.2, MTCO1P1, RP11-438N5.2, MAP3K7CL, ZNF91, STK33, ERVW-1, ABT1P1, ILF2P1, AC068657.2, ZNF736, ATP5PBP7,
CYB5R4, CTD-2060C23.1, TGIF1P1, RP11-487I5.4, RP5-1065J22.2, MRPL42P4, DDX60L, THUMPD3P1, SPG11, HNRNPA1P37, PRDM13, FAM197Y6, RP11-77O7.1, AC067945.3, TUBAP4, RP11-33E24.3, HNRNPA1P72, RP11-24C14.1, DUX4L29, RP11-112N19.1, HNRNPA1P32, LSM3P4, RP11-365O16.5, RPL7AP23, HMGN1P10,
GAS2L1P2, OR5B1P, RP11-402G3.4, RPS20P32, TRIM51HP, CYCSP11, RP3-378P9.2, BAG5, SPATA31G1, RP11-599J14.2, C1QBPP1, RPS16P8, PHB1P21, RP11-51L5.3, RP11-562I5.2, RPL23P4, MRPS21P1, FAM228B, AFF2, CPLANE1, CTAGE10P, RP11-579O24.1, RP11-397G5.2, RP11-185N2.1, PSMD12P1,
HMGN1P11, CCDC54, RP11-156F23.2, DNAI4, UGGT2, RP4-580O19.2, RP11-485M7.1, AC096775.2, WBP11P1, RP11-237P21.1, RP11-19G24.1, KMT2C, ZBTB24, CCDC7, FNTA, CCT6P4, AC006483.5, HADHAP1, N4BP2, KIAA0825, RP4-595K12.1, RALGAPA1, VPS13D, CTC-273B12.7, PSMB11,
RPS15AP24, RPS15AP9, RP11-719K4.3, ZNF471, ATP9B, RPL22P19, RP11-45P22.2, UTRN, HNRNPA1P11, ZNF480, SETP7, ZNF875, FARS2, RP11-30K9.7, TOGARAM1, HSP90B2P, STAM2, BTF3P10, RP4-738P11.3, YWHAEP1, ZBTB25, RP13-824C8.2, MDM4, CTD-2312P21.1, TUBB8P5,
ALMS1, RP11-452K20.1, NOPCHAP1, RPS26P4, MTND2P5, JMJD7, INTU, RP4-673D20.6, ADGB, PTER, SLFN12L, DYNC1I2P1, ARL17A, ZNF606, TTC3, HNRNPA1P20, REL, ZNF511-PRAP1, RP11-62H7.2, CELA3A, RPS26P34, CFLAR, ZC3H11D, ZNF772, DYNC2H1,
RP4-597J3.1, RP11-317B17.3, AC087163.2, ARID1B, HECTD1, ZNF790, SYNE2, ANXA2P1, MAGI3, PCM1, SETX, EIF2S2P5, GOLGB1, CHD9, TSGA10, SAR1B, ZNF626, DMXL1, TCEANC, CAPS2, PGPEP1L, DNAH7, NCOR1, GCFC2, DUX4L28,
BMPR1A, RP11-369K16.1, RPL7P52, FBLL1, EFCAB6, RPS7P7, RPSAP43, GOLGA4, CHD6, AC098828.3, FBXO15, RP11-690G19.4, FBXO25, NF1, CTAGE1, RPL12P11, GALR1, DENND4C, RP11-124L9.2, CCDC85A, GSTA11P, TTC9B, MLLT10, AP000568.2, RP1-308E4.1,
CCDC122, MIA2, PRCD, VPS13C, RP11-106E7.1, LCLAT1, MUCL3, GPR75-ASB3, HNRNPH1P3, MPDZ, LCN15, AC124312.1, CLDN22, PSTK, RPL7AP33, LAMA1, HNRNPA1P36, HSPD1P9, MTHFR, SPTLC3, SMAD2, TIGD1, PBRM1, ZDHHC15, RP11-377D9.1,
GTF2IRD2B, ZNF250, RP11-317B17.4, UBN2, CTB-47B8.5, HERC1, RP11-62H7.3, RP11-77K12.7, PATJ, SLC22A25, BPTF, RP11-90H3.2, CRYBG3, RPL21P132, BAZ2B, BIRC6, ERCC6, EEF1A1P32, PRR14L, TENM2, RALGAPA2, CFAP69, GGCX, RPL9P5, RPL7AP10,
FCRL5, EIF4A1P1, FBXO27, ELF2, ZNF84, PRKAG3, ZG16, RP1-303A1.1, ZYG11B, MKRN5P, PIK3R3, FOCAD, RP11-474D14.2, RP3-486D24.1, NEGR1, ITSN2, MYO9A, MTR, TRIP11, MYCBP2, RPAP2, SLC2A3P2, KIAA1671, TUBB4BP7, RP11-454F8.2,
ZNF563, RP13-15M17.1, EFHC1, MUC12, KIAA1328, AC003989.4, CLASP1, LDLRAD1, DDHD1, ZNF449, MACF1, RBMS2, RPL7AP2, RP11-320P11.1, BDP1, USP34, HTR1DP1, FRK, REV1, SYNRG, BLTP1, ADAM32, MON2, STOX2, RP11-437B10.1

Transcription factor: RBSN (rabenosyn, RAB effector)
